GSK978744A
Homo sapiens, DSigDB

Evidence: kinase inhibitor profiling, GSK panel

Targets (3):
- STK10 (serine/threonine kinase 10): 14.26% of control activity at 1uM
- PLK1 (polo like kinase 1): 7.85% of control activity at 0.1uM; 6.47% of control activity at 1uM
- NEK9 (NIMA related kinase 9): 8.59% of control activity at 1uM
